GO term: positive regulation of steroid biosynthetic process
Species: Sus scrofa
Database: Gene Ontology annotations
Description: Any process that increases the frequency, rate or extent of the chemical reactions and pathways resulting in the formation of steroids, compounds with a 1,2,cyclopentanoperhydrophenanthrene nucleus.
Identifier: GO:0010893
Parent terms: is a positive regulation of steroid metabolic process; is a positive regulation of lipid biosynthetic process; is a regulation of steroid biosynthetic process
Regulates: positively regulates steroid biosynthetic process
Child terms with annotated genes: positive regulation of vitamin D biosynthetic process (2); positive regulation of bile acid biosynthetic process (2); positive regulation of steroid hormone biosynthetic process (2); positive regulation of sterol biosynthetic process (6)
Aspect: biological process
Evidence codes: IEA electronic annotation; ISS sequence or structural similarity

Genes annotated directly (2):
- CGA (glycoprotein hormones, alpha polypeptide): involved in, ISS
- FSHB (follicle stimulating hormone subunit beta): involved in, IEA

Further genes annotated to more specific terms (12):
TNF, ABCG4, SREBF2, SREBF1, FGF1, STARD4, SCAP, IFNG, BMP6, MC2R, NR1D1, PAQR3
